lower limb amyotrophy
Homo sapiens, Harmonizome dataset HPO Gene-Disease Associations

Muscular atrophy affecting the lower limb. (Human Phenotype Ontology, HP_0007210)

Link: http://compbio.charite.de/hpoweb/showterm?id=HP:0007210
Set type: phenotype
Association: gene-phenotype associations by mapping disease genes to disease phenotypes
Measurement: association by data aggregation

Genes (10):
- ATL1 (atlastin GTPase 1)
- FGD4 (FYVE, RhoGEF and PH domain containing 4)
- FLNC (filamin C)
- HYCC1 (hyccin PI4KA lipid kinase complex subunit 1)
- INF2 (inverted formin 2)
- KDM5C (lysine demethylase 5C)
- KIF1A (kinesin family member 1A)
- LMNA (lamin A/C)
- TCAP (titin-cap)
- TPM3 (tropomyosin 3)
